PMC6547541-13059 2019 1713 MOESM2 ESM.xlsx-Deg DN-Unnamed 31
Homo sapiens, Enrichr library Rummagene signatures

Study: PMC6547541
Set type: gene sets mined from supplementary tables of open-access papers
Resource: https://rummagene.com/

Labelled down (20):
SMARCD2, PSMB10, RFX5, NUP85, RAF1, SIRT6, OTUD7B, SLC9A1, RBPJ, TARBP2, PRDM16, KLF6, SHC1, WDR77, TOB2, TRIB1, SAMHD1, NACC1, ZBTB7A, MRTFA
